# anesthesia-resistant memory (GO:0007615)

Organism: Drosophila melanogaster
Source: FlyEnrichr library GO Biological Process 2018
Set type: genes annotated to a Gene Ontology biological process

Genes (13):
- amn (amnesiac)
- 5-HT1A (5-hydroxytryptamine (serotonin) receptor 1A)
- rut (rutabaga)
- MCU (Mitochondrial calcium uniporter)
- pre-mod(mdg4)-AD (pre-mod(mdg4)-AD)
- CASK (CASK)
- Pka-C1 (Protein kinase, cAMP-dependent, catalytic subunit 1)
- brp (bruchpilot)
- Dop2R (Dopamine 2-like receptor)
- Ddc (Dopa decarboxylase)
- MICU1 (Mitochondrial calcium uptake 1)
- dnc (dunce)
- Rgk1 (Rad, Gem/Kir family member 1)
